Organism: Homo sapiens
Source: Probes & Drugs

Targets (5):
- CCND1 (cyclin D1): biochemical pActivity 5.93
- PRKACB (protein kinase cAMP-activated catalytic subunit beta): biochemical pActivity 4.83
- PRKACG (protein kinase cAMP-activated catalytic subunit gamma): biochemical pActivity 4.83
- PRKACA (protein kinase cAMP-activated catalytic subunit alpha): biochemical pActivity 4.83
- CDK4 (cyclin dependent kinase 4): biochemical pActivity 5.93

Compound: PD128993
